SMDT1 (Homo sapiens): relations recorded in curated interaction databases

SMDT1 interacts with ASPH (IntAct/BioGRID) [PMID 28514442, 33961781]; ATP12A (BioGRID) [PMID 33961781]; BZW2 (IntAct/BioGRID) [PMID 27173435]; COL1A1 (BioGRID) [PMID 33961781]; COX4I1 (BioGRID) [PMID 31536960]; COX6C (BioGRID) [PMID 31536960]; COX7B (BioGRID) [PMID 31536960]; CYFIP2 (BioGRID) [PMID 31536960]; EID3 (IntAct/BioGRID) [PMID 26186194, 28514442, 33961781]; EIF2B1 (IntAct/BioGRID) [PMID 27173435]; EIF2B2 (IntAct/BioGRID) [PMID 27173435]; EIF2B3 (IntAct/BioGRID) [PMID 27173435]; EIF2B4 (IntAct/BioGRID) [PMID 27173435]; EIF2B5 (IntAct/BioGRID) [PMID 27173435]; GPR183 (IntAct/BioGRID) [PMID 26186194, 28514442]; HDHD5 (BioGRID) [PMID 33961781]; HNF4A (BIND) [PMID 14988562]; IL2RA (BioGRID) [PMID 33961781]; MCU (IntAct/BioGRID) [PMID 27173435, 32494073, 33961781]; MICU1 (IntAct) [PMID 32494073]; MICU2 (IntAct) [PMID 32494073]; MOV10 (BioGRID) [PMID 22658674]; MT-CO2 (BioGRID) [PMID 31536960]; MTOR (IntAct/BioGRID) [PMID 27173435]; MYLK2 (IntAct/BioGRID) [PMID 26186194, 28514442, 33961781].
SMDT1 interacts with PARP4 (BioGRID) [PMID 33961781]; PDCD1 (IntAct/BioGRID) [PMID 28514442]; SLC22A4 (BioGRID) [PMID 33961781]; TEP1 (BioGRID) [PMID 33961781]; VCP (BioGRID) [PMID 31536960].
SMDT1 is in a complex with MCU (IntAct/CORUM) [PMID 14681455, 24231807, 24514027, 31533452, 31862210, 32093523 and 2 more]; MCUB (IntAct/CORUM) [PMID 14681455, 24231807, 31533452, 32093523, 32315830]; MICU1 (IntAct/CORUM) [PMID 14681455, 24231807, 24514027, 31533452, 31862210, 32093523 and 2 more]; MICU2 (IntAct/CORUM) [PMID 14681455, 24231807, 31533452, 32093523, 32315830, 32494073]; MICU3 (IntAct) [PMID 14681455, 31862210, 32315830].